Organism: Homo sapiens
Source: ChEA3, Enrichr query co-occurrence library
Content: the 300 genes that most often appear with the factor in gene lists submitted for enrichment analysis

Co-occurring genes (299):
EGR1, CIC, NCOA3, HOOK2, BHLHE40, PXDN, PKN1, DDIT4, SRCAP, GNPDA1, ZNF574, POLR1G, FEM1C, LRIG1, MYC, PDPK1, ETF1, EEF2, SMIM29, GDF15, HHAT, MELTF, RAVER1, CTDSP2, MKNK2,
GTPBP4, CEBPB, AURKB, PRKCSH, MRTFA, COLEC11, TRAF3, WIZ, DEDD2, TCF7L1, SF3A2, RARA, FSCN1, PRR12, TRIM28, HYAL1, SCAF1, SREBF1, PLEC, UHRF1, DDR2, MRPS12, HOOK3, MIDN, THBS1,
SLC1A5, POLR1B, CNOT3, ZBTB7A, NEURL1, EPRS1, TXNIP, JUN, ID3, HMGA1, ZNF786, KHSRP, ZNF324, PLK1, POLR2A, HILPDA, NOL6, AHDC1, MEGF8, POPDC1, FASN, PLPPR3, XRCC2, ILF3, NCLN,
FOS, CELSR1, PPRC1, SF3B4, IRF2BP1, SHCBP1, FARSA, CKS2, ZNF48, ZNF646, WDR74, FANCA, JUNB, KDM4B, SBNO2, FKBP14, SLC7A5, DHX8, NAPSA, IRF1, CFLAR, CPA4, NUP62, NFIX, PKM,
TIGD5, TIPE1, HPS6, PTBP1, DNPEP, NR5A1, BCAR1, LDLR, PITRM1, DDIT3, CCL5, TK1, RHOB, FEN1, ITM2C, GRWD1, DHX34, LTBP4, PHRF1, MED15, LCOR, ULK1, ZYX, TINAGL1, FBXL18,
TACC3, RPTOR, MAPK8IP3, PCNX3, TP53, ZNF668, NCOR2, WDR81, REXO1, ARID3A, POLD1, RNASE12, AGO2, ABCB1, INTS5, CDKN1A, MCM3, FOXK1, SYMPK, GATAD2A, RRM2, PRRC2A, SLC29A1, TPX2, PLEKHG2,
ACTN4, CCNF, IER3, CDAN1, PPP1R15A, SNAPC4, TNRC18, FKRP, MAZ, CSRNP1, CCND2, LENG8, NR1H2, TOP2A, SLC16A3, PCLAF, ZNF296, CDT1, HECA, NOP53, FADS1, UBE2O, BRD2, CHAF1A, ZNF652,
ZC3H18, VPS18, HNRNPU, DDOST, FBXO46, CITED2, MRPL36, MNT, JUP, CAPN15, VSIG2, FBF1, CCDC97, CALR, USP49, ZNF581, SLC2A1, JUND, INF2, ACOD1, SIPA1L3, FOSB, ATXN2L, TNPO2, CCDC71,
C1D, ZNF14, ZKSCAN1, TIMM44, METTL21A, CHPF, IER5L, SLC35E1, PNPT1, OSER1, ZFP36L1, ACTN1, ZMIZ1, TFAP4, AHNAK, LMNB2, KLF16, ARID3B, RBM38, LMNA, DHX37, DMWD, GSK3A, IER2, PATZ1,
ARRDC3, DUSP5, FRAT2, BTBD2, BTG2, BUB1B, CENPE, ARID1A, MLXIP, CXCL10, PLXNA1, QPCTL, SMARCA4, STK11, GJD3, TAPBP, PPP1R10, IRF2BPL, ZNF579, HNRNPUL1, EFNA2, UBE2T, HAUS2, DIDO1, UBIAD1,
FOSL2, TOMM40, ALDH16A1, SERPINH1, KIF22, PNPLA6, GIPC1, BCL9L, MAGT1, STAT2, MRPS7, TTLL12, CEBPD, HAGHL, AARS2, ZBTB3, ZNF787, MYBL2, RPAP1, ID1, SESN2, CCDC142, MYADM, ZBTB45, OPA3,
LIPE, MED9, RUVBL2, RFX1, FBXO31, FLNA, HGS, ID2, PYCR3, SLC38A2, RAB40C, DUSP12, RBM14, SLC38A12, TRIM8, FZR1, E2F1, MLF2, RELB, FGFR1, DPYSL2, BSG, GDPD1, SRRM2

Transcription factor: ZNF526 (zinc finger protein 526)
